# serotonin receptor activity

Organism: Bos taurus
Source: Gene Ontology annotations
Aspect: molecular function
Evidence codes: IEA electronic annotation

Combining with the biogenic amine serotonin and transmitting a signal across a membrane by activating some effector activity. Serotonin (5-hydroxytryptamine) is a neurotransmitter and hormone found in vertebrates and invertebrates.

Genes annotated directly (1):
- HTR4 (5-hydroxytryptamine receptor 4): enables, IEA

Further genes annotated to more specific terms (4):
HTR3A, HTR3C, LOC616094, HTR3B

Identifier: GO:0099589
Parent terms: is a transmembrane signaling receptor activity
Child terms with annotated genes: serotonin-gated monoatomic cation channel activity (4)
